Influenza PB2 messenger RNA (Influ PB2 mRNA)
Therapeutic Target Database, literature-reported target

Gene: Influ PB2 mRNA
Synonyms: RNA-directed RNA polymerase subunit P3 (mRNA); Polymerase basic protein 2 (mRNA); PB2 (mRNA)
Class: mRNA target
Function: Recognizes and binds the 7-methylguanosine-containing cap of the target pre-RNA which is subsequently cleaved after 10-13 nucleotides by the viral protein PA. Plays a role in the initiation of the viral genome replication and modulates the activity of the ribonucleoprotein (RNP) complex. Plays an essential role in transcription initiation and cap-stealing mechanism, in which cellular capped pre-mRNAs are used to generate primers for viral transcription.

Drugs by highest clinical status
Investigative: ISIS 3303
